hsa-miR-652
Homo sapiens, Harmonizome dataset TargetScan Predicted Nonconserved microRNA Targets

microRNA 652. microRNAs (miRNAs) are short (20-24 nt) non-coding RNAs that are involved in post-transcriptional regulation of gene expression in multicellular organisms by affecting both the stability and translation of mRNAs. miRNAs are transcribed by RNA polymerase II as part of capped and polyadenylated primary transcripts (pri-miRNAs) that can be either protein-coding or non-coding. The primary transcript is cleaved by the Drosha ribonuclease III enzyme to produce an approximately 70-nt stem-loop precursor miRNA (pre-miRNA), which is further cleaved by the cytoplasmic Dicer ribonuclease to generate the mature miRNA and antisense miRNA star (miRNA*) products. The mature miRNA is incorporated into a RNA-induced silencing complex (RISC), which recognizes target mRNAs through imperfect base pairing with the miRNA and most commonly results in translational inhibition or destabilization of the target mRNA. The RefSeq represents the predicted microRNA stem-loop. [provided by RefSeq, Sep 2009] (NCBI Entrez Gene Database, 724022)

Link: http://www.targetscan.org/cgi-bin/targetscan/vert_70/targetscan.cgi?mirg=hsa-miR-652
Set type: microRNA
Association: target gene-microRNA associations predicted using nonconserved miRNA seed sequences
Measurement: association by computational motif search

Genes (49):
- DTNA (dystrobrevin alpha)
- KCTD10 (potassium channel tetramerization domain containing 10)
- HLCS (holocarboxylase synthetase)
- TCF15 (transcription factor 15)
- SLIT1 (slit guidance ligand 1)
- TCEANC2 (transcription elongation factor A N-terminal and central domain containing 2)
- TLR8 (toll like receptor 8)
- ZFAND5 (zinc finger AN1-type containing 5)
- VCPIP1 (valosin containing protein interacting protein 1)
- NKX2-3 (NK2 homeobox 3)
- PTGFR (prostaglandin F receptor)
- LLGL1 (LLGL scribble cell polarity complex component 1)
- CCDC142 (coiled-coil domain containing 142)
- AKAP6 (A-kinase anchoring protein 6)
- IPPK (inositol-pentakisphosphate 2-kinase)
- TMEM184B (transmembrane protein 184B)
- KCNJ11 (potassium inwardly rectifying channel subfamily J member 11)
- BCL11A (BCL11 transcription factor A)
- NR4A3 (nuclear receptor subfamily 4 group A member 3)
- KCNK2 (potassium two pore domain channel subfamily K member 2)
- COX19 (cytochrome c oxidase assembly factor COX19)
- C19orf44 (chromosome 19 open reading frame 44)
- MAPKBP1 (mitogen-activated protein kinase binding protein 1)
- NPTN (neuroplastin)
- ZNF841 (zinc finger protein 841)
- DLC1 (DLC1 Rho GTPase activating protein)
- SAR1B (secretion associated Ras related GTPase 1B)
- BSG (basigin (Ok blood group))
- SCPEP1 (serine carboxypeptidase 1)
- YWHAH (tyrosine 3-monooxygenase/tryptophan 5-monooxygenase activation protein eta)
- AOPEP (aminopeptidase O (putative))
- LNPK (lunapark, ER junction formation factor)
- COMMD9 (COMM domain containing 9)
- ARHGEF10 (Rho guanine nucleotide exchange factor 10)
- KIAA1614 (KIAA1614)
- MAP3K9 (mitogen-activated protein kinase kinase kinase 9)
- RRAGD (Ras related GTP binding D)
- NIPAL1 (NIPA like domain containing 1)
- HNRNPAB (heterogeneous nuclear ribonucleoprotein A/B)
- HTR1D (5-hydroxytryptamine receptor 1D)
- RNF34 (ring finger protein 34)
- GFRA4 (GDNF family receptor alpha 4)
- ADPGK (ADP dependent glucokinase)
- MUC4 (mucin 4, cell surface associated)
- CAPZB (capping actin protein of muscle Z-line subunit beta)
- CCDC9B (coiled-coil domain containing 9B)
- SRM (spermidine synthase)
- GABRB2 (gamma-aminobutyric acid type A receptor subunit beta2)
- IGF2BP2 (insulin like growth factor 2 mRNA binding protein 2)
